# k+

Organism: Homo sapiens
Source: Harmonizome dataset Phosphosite Textmining Biological Term Annotations
Set type: biological term
Association: protein-biological term associations by occurrence of biological term in abstracts of publications describing phosphosite on protein
Measurement: association by text-mining

Genes (70):
- TP53 (tumor protein p53)
- RET (ret proto-oncogene)
- RGS7 (regulator of G protein signaling 7)
- KCNJ13 (potassium inwardly rectifying channel subfamily J member 13)
- SLC12A3 (solute carrier family 12 member 3)
- KCNK3 (potassium two pore domain channel subfamily K member 3)
- KCNMA1 (potassium calcium-activated channel subfamily M alpha 1)
- FXYD1 (FXYD domain containing ion transport regulator 1)
- MAPK1 (mitogen-activated protein kinase 1)
- CACNA1C (calcium voltage-gated channel subunit alpha1 C)
- GABBR1 (gamma-aminobutyric acid type B receptor subunit 1)
- TH (tyrosine hydroxylase)
- EGFR (epidermal growth factor receptor)
- MAPK3 (mitogen-activated protein kinase 3)
- KCNJ1 (potassium inwardly rectifying channel subfamily J member 1)
- KCNA2 (potassium voltage-gated channel subfamily A member 2)
- GRM1 (glutamate metabotropic receptor 1)
- NEDD4L (NEDD4 like E3 ubiquitin protein ligase)
- KCNK9 (potassium two pore domain channel subfamily K member 9)
- KCNA4 (potassium voltage-gated channel subfamily A member 4)
- WNK4 (WNK lysine deficient protein kinase 4)
- KCNC4 (potassium voltage-gated channel subfamily C member 4)
- PPP1R1B (protein phosphatase 1 regulatory inhibitor subunit 1B)
- KCNJ3 (potassium inwardly rectifying channel subfamily J member 3)
- CYSLTR1 (cysteinyl leukotriene receptor 1)
- NME2 (NME/NM23 nucleoside diphosphate kinase 2)
- SYN1 (synapsin I)
- ATP1A1 (ATPase Na+/K+ transporting subunit alpha 1)
- KCNK10 (potassium two pore domain channel subfamily K member 10)
- AKT1 (AKT serine/threonine kinase 1)
- NOS3 (nitric oxide synthase 3)
- SLC12A2 (solute carrier family 12 member 2)
- KCNQ1 (potassium voltage-gated channel subfamily Q member 1)
- OPRM1 (opioid receptor mu 1)
- AQP2 (aquaporin 2)
- KCNA1 (potassium voltage-gated channel subfamily A member 1)
- KCNJ16 (potassium inwardly rectifying channel subfamily J member 16)
- KCNE3 (potassium voltage-gated channel subfamily E regulatory subunit 3)
- PPP1CA (protein phosphatase 1 catalytic subunit alpha)
- KCNJ6 (potassium inwardly rectifying channel subfamily J member 6)
- KCNAB2 (potassium voltage-gated channel subfamily A regulatory beta subunit 2)
- MAPK14 (mitogen-activated protein kinase 14)
- CAMK2A (calcium/calmodulin dependent protein kinase II alpha)
- KCND3 (potassium voltage-gated channel subfamily D member 3)
- SLC12A5 (solute carrier family 12 member 5)
- KCNK18 (potassium two pore domain channel subfamily K member 18)
- AQP4 (aquaporin 4)
- CALM1 (calmodulin 1)
- RACK1 (receptor for activated C kinase 1)
- KCNK2 (potassium two pore domain channel subfamily K member 2)
- SLC12A4 (solute carrier family 12 member 4)
- KCNQ3 (potassium voltage-gated channel subfamily Q member 3)
- KCNJ8 (potassium inwardly rectifying channel subfamily J member 8)
- KCNJ5 (potassium inwardly rectifying channel subfamily J member 5)
- GABBR2 (gamma-aminobutyric acid type B receptor subunit 2)
- PKD2 (polycystin 2, transient receptor potential cation channel)
- KCNN1 (potassium calcium-activated channel subfamily N member 1)
- KCNJ10 (potassium inwardly rectifying channel subfamily J member 10)
- KCNB1 (potassium voltage-gated channel subfamily B member 1)
- PIKFYVE (phosphoinositide kinase, FYVE-type zinc finger containing)
- KCND2 (potassium voltage-gated channel subfamily D member 2)
- KCNH2 (potassium voltage-gated channel subfamily H member 2)
- ABCC9 (ATP binding cassette subfamily C member 9)
- KCNQ4 (potassium voltage-gated channel subfamily Q member 4)
- STK39 (serine/threonine kinase 39)
- KCNE1 (potassium voltage-gated channel subfamily E regulatory subunit 1)
- KCNN4 (potassium calcium-activated channel subfamily N member 4)
- RYR2 (ryanodine receptor 2)
- SLC12A1 (solute carrier family 12 member 1)
- KCNA3 (potassium voltage-gated channel subfamily A member 3)
